caudal hematopoietic tissue
Danio rerio, FishEnrichr library Phenotype GeneRIF Predicted zscore

Set type: genes predicted for the term from their co-expression with genes already linked to it

Genes (76):
mmp14b, ltbp3, ajuba, cldnb, spi1b, prdm1a, myh9a, ptges, ifitm1, cfl1l, cd2ap, jupa, msna, itga8, ednraa, ephb4b, cxcl18b, krt8, adgrg6, il6st, pdgfrb, fosl2, ctnna1, cemip2, cav1,
pard6gb, ccdc80, notch2, ifi30a, col12a1b, hmcn2, tnfrsf1a, cebp1, igf2b, wls, pkd2, net1, socs3a, gpr84, jdp2b, grna, yap1, mmp14a, lum, furina, mpx, myo1cb, fn1a, flii, acvrl1,
piezo1, vclb, rnf213a, fzd2, npsn, cebpa, prdm5, dusp6, creb3l2, pak2a, pdgfra, sdc4, plod1a, ptgs2a, sulf1, hes1, itgav, ehd1b, spry4, il1b, gadd45aa, cnn2, aldh1a2, plxnb2a.1, mvp,
ctsk
